GO term: replication fork protection complex
Species: Aspergillus nidulans FGSC A4
Database: Gene Ontology annotations
Description: A heterotrimeric replication-pausing complex conserved in eukaryotes and associated with the replication fork; the complex stabilizes stalled replication forks and is thought to be involved in coordinating leading- and lagging-strand synthesis and in replication checkpoint signaling. Required for maximal fork speed both in vivo and in vitro.
Identifier: GO:0031298
Synonyms: fork pausing complex; FPC
Parent terms: is a nuclear protein-containing complex; part of nuclear replication fork
Aspect: cellular component
Evidence codes: IBA biological aspect of ancestor

Genes annotated directly (2):
- ANIA_06977 (Chromosome segregation in meiosis protein 3): part of, IBA
- tof1 (putative DNA repair protein (Tof1)): part of, IBA
